Lymphoma gastric non Hodgkins type
Homo sapiens, Enrichr library Rare Diseases AutoRIF ARCHS4 Predictions

Set type: genes associated with a disease
Resource: https://amp.pharm.mssm.edu/geneshot/

Genes (200):
ABCA7 ACAP1 ADAM8 ADAR ADGRE5 AKNA ALOX5 ANAPC2 ANXA11 ANXA6 APBB1IP ARAP1 ARHGAP27 ARHGAP30 ARHGAP4 ARHGAP45 ARHGEF1 ARHGEF18 ATP2A3 ATXN2L BLK CARD11 CARMIL2 CCDC69 CCDC88B
CCDC88C CCND3 CD19 CD37 CD3E CD48 CD53 CLASRP CMTR1 CORO1A COTL1 CRTC2 CSK CSNK1G2 CTB-133G6.1 CTD-2207O23.3 CTDSP1 CYBA CYBC1 CYTH1 DCAF15 DEF6 DENND1C DENND4B DIAPH1
DNM2 DOCK2 DOK3 EFHD2 EHBP1L1 ELF4 ELL EML3 ETS1 FAM53B FBRS FCER2 FCMR FCRLA FMNL1 FNBP1 FURIN GAK GATAD2A GMIP GNAI2 GPSM3 GRK2 GRK6 HCLS1
HLA-A HLA-B HLA-C HLA-E HNRNPL HNRNPUL1 IKZF1 IL10RA IL21R IL4R ISY1-RAB43 JADE2 KDM2A KIAA0040 KLF13 KMT2B LAPTM5 LCP1 LGALS9 LIMD2 LRCH4 LSP1 MAP3K3 MAP4K1 MBD2
MGAT1 MKNK2 MLLT6 MOB3A MYO1G MYO9B NADK NBEAL2 NCF1 NCF1B NCF1C NCKAP1L NDOR1 NFKB2 NLRC5 NOP53 NUP210 OGFR P2RX5 P2RY8 PACS1 PARP10 PAX5 PHRF1 PIK3CD
PIK3R5 PLEKHA2 PPM1M PPP1R18 PPP6R1 PRKCD PRMT2IP PSD4 PTK2B PTPN6 RAB35 RAB43 RAC2 RAPGEF1 RASAL3 RASGRP2 RASSF5 RAVER1 RELB REXO1 RFTN1 RGS14 RHOG RIN3 RPS6KA1
RUNX3 S1PR4 SASH3 SBNO2 SELPLG SEPTIN9 SF1 SH3BP1 SHKBP1 SIPA1 SMAP2 ST6GAL1 STAT5B STAT6 STK10 STXBP2 SUN2 SYK SYVN1 TAP1 TBC1D10C TCF7 TCIRG1 TFEB TGFB1
TLR9 TMC6 TMC8 TNFRSF14 TNFRSF1B TNIP1 TRABD TRAPPC10 TRAPPC14 TRIM25 TTC7A TYK2 UBALD2 UNC13D UPF1 VASP WAS WDFY4 WIPF1 XAB2 XPO6 XXBAC-BPG246D15.9 ZAP70 ZDHHC18 ZNF865
